GO term: VCB complex
Species: Homo sapiens
Database: Gene Ontology annotations
Description: A protein complex that possesses ubiquitin ligase activity; the complex is usually pentameric; for example, in mammals the subunits are pVHL, elongin B, elongin C, cullin-2 (Cul2), and Rbx1.
Identifier: GO:0030891
Synonyms: pVHL-elongin C-elongin B complex; VHL complex; von Hippel-Lindau tumor suppressor complex
Parent terms: is a cytoplasmic ubiquitin ligase complex
Aspect: cellular component
Evidence codes: IBA biological aspect of ancestor; IEA electronic annotation; TAS traceable author statement

Genes annotated directly (2):
- ELOB (elongin B): part of, IEA; IBA
- USP33 (ubiquitin specific peptidase 33): part of, TAS PMID:11739384
